macromolecule catabolic process
Homo sapiens, Harmonizome dataset GO Biological Process Annotations 2023

The chemical reactions and pathways resulting in the breakdown of a macromolecule, any molecule of high relative molecular mass, the structure of which essentially comprises the multiple repetition of units derived, actually or conceptually, from molecules of low relative molecular mass. (Gene Ontology, GO_0009057)

Link: http://amigo.geneontology.org/amigo/term/GO_0009057
Set type: biological process
Association: gene-biological process associations from curated gene annotations
Measurement: association by literature curation

Genes (86):
- MTOR (mechanistic target of rapamycin kinase)
- RNASET2 (ribonuclease T2)
- NCBP1 (nuclear cap binding protein subunit 1)
- MAGEC2 (MAGE family member C2)
- CLN8 (CLN8 transmembrane ER and ERGIC protein)
- RIPK1 (receptor interacting serine/threonine kinase 1)
- MAGEA2 (MAGE family member A2)
- TGFB1 (transforming growth factor beta 1)
- EXOSC2 (exosome component 2)
- EXOSC9 (exosome component 9)
- PABPC4 (poly(A) binding protein cytoplasmic 4)
- SH3GLB1 (SH3 domain containing GRB2 like, endophilin B1)
- HNRNPD (heterogeneous nuclear ribonucleoprotein D)
- RNASEH1 (ribonuclease H1)
- IDE (insulin degrading enzyme)
- CLN6 (CLN6 transmembrane ER protein)
- EXOSC1 (exosome component 1)
- PPP1R8 (protein phosphatase 1 regulatory subunit 8)
- MVB12A (multivesicular body subunit 12A)
- CAPN3 (calpain 3)
- TPP1 (tripeptidyl peptidase 1)
- SUPV3L1 (Suv3 like RNA helicase)
- FBH1 (F-box DNA helicase 1)
- NEDD4 (NEDD4 E3 ubiquitin protein ligase)
- EXOSC6 (exosome component 6)
- KIF16B (kinesin family member 16B)
- UTP25 (UTP25 small subunit processome component)
- XRN2 (5'-3' exoribonuclease 2)
- EXOSC4 (exosome component 4)
- EXOSC7 (exosome component 7)
- RNASE6 (ribonuclease A family member 6)
- BECN1 (beclin 1)
- TREX1 (three prime repair exonuclease 1)
- RNF5 (ring finger protein 5)
- ELANE (elastase, neutrophil expressed)
- CASP3 (caspase 3)
- SIAH1 (siah E3 ubiquitin protein ligase 1)
- RAB12 (RAB12, member RAS oncogene family)
- SNX25 (sorting nexin 25)
- SETMAR (SET and mariner transposase domain methyltransferase)
- APEX1 (apurinic/apyrimidinic endodeoxyribonuclease 1)
- DAB2IP (DAB2 interacting protein)
- CTRL (chymotrypsin like)
- LGMN (legumain)
- PPT1 (palmitoyl-protein thioesterase 1)
- RNASEH2B (ribonuclease H2 subunit B)
- UCHL3 (ubiquitin C-terminal hydrolase L3)
- SLC16A3 (solute carrier family 16 member 3)
- EXOSC3 (exosome component 3)
- MUS81 (MUS81 structure-specific endonuclease subunit)
- DFFB (DNA fragmentation factor subunit beta)
- DIS3L (DIS3 like exosome 3'-5' exoribonuclease)
- SLC6A7 (solute carrier family 6 member 7)
- CASP7 (caspase 7)
- EXOSC10 (exosome component 10)
- PIK3R4 (phosphoinositide-3-kinase regulatory subunit 4)
- TREX2 (three prime repair exonuclease 2)
- DNASE1L2 (deoxyribonuclease 1 like 2)
- HTRA2 (HtrA serine peptidase 2)
- SIDT2 (SID1 transmembrane family member 2)
- PRKN (parkin RBR E3 ubiquitin protein ligase)
- TRIM24 (tripartite motif containing 24)
- DNASE1L3 (deoxyribonuclease 1L3)
- MTREX (Mtr4 exosome RNA helicase)
- EXOSC8 (exosome component 8)
- DIS3 (DIS3 exosome endoribonuclease and 3'-5' exoribonuclease)
- RNASE2 (ribonuclease A family member 2)
- DENND3 (DENN domain containing 3)
- RNASEH2C (ribonuclease H2 subunit C)
- UVRAG (UV radiation resistance associated)
- ISG20 (interferon stimulated exonuclease gene 20)
- LRSAM1 (leucine rich repeat and sterile alpha motif containing 1)
- DNASE1 (deoxyribonuclease 1)
- AOAH (acyloxyacyl hydrolase)
- CHEK2 (checkpoint kinase 2)
- RNASEH2A (ribonuclease H2 subunit A)
- PNPT1 (polyribonucleotide nucleotidyltransferase 1)
- RNASE3 (ribonuclease A family member 3)
- CLN5 (CLN5 lysosomal BMP synthase)
- SMURF1 (SMAD specific E3 ubiquitin protein ligase 1)
- DNASE1L1 (deoxyribonuclease 1 like 1)
- USE1 (unconventional SNARE in the ER 1)
- SQSTM1 (sequestosome 1)
- REXO4 (RNA exonuclease 4)
- EXOSC5 (exosome component 5)
- PRSS16 (serine protease 16)
